Organism: Homo sapiens
Source: ChEA3 tissue library, skin
Content: genes co-expressed with the factor in samples of this tissue

Co-expressed genes (300):
BCRP5 IL2RA GZMB IFNG IL9 IL22 FCGR1BP TNFRSF8 PRF1 RP11-100G15.10 RP3-343K2.4 LAP3P1 AC093063.2 GBP5 CXCR2P1 CRYAA CR1L NANOGP5 RP11-73B8.2 CALHM1 TBX21 IL2RB RPS4XP14 IL12A GS1-410F4.5
KRT8P39 RP11-263K19.8 TNFRSF9 RP11-485M7.1 PPP2R2DP1 RP11-647O20.1 CTD-2349P21.1 ATP6V0CP2 RP11-2P2.1 RP11-1113L8.7 RP11-751L19.1 PGAM1P11 CXXC1P1 MYO1G SNRPCP4 SMARCE1P7 KRT8P6 RP11-731C17.1 RP11-361F15.5 SPATA9 KIR3DL1 TUBB4BP1 FCGR1CP CDH6 S100PBP
NFU1P2 RP11-78E6.1 CCR7 CTR9 GBP1 TTC41P HDAC1P2 RP11-144G6.13 RP3-354N19.3 NGF AE000658.30 EXOSC3P1 SLFN11 SNAP25 KIR2DL3 CST7 LSM3P2 AC213203.1 FBXO17 KSR1 APOL3 CTB-161M19.1 CD38 TNRC18P2 AL049758.2
RP11-856M7.8 RP11-678G14.5 AC011753.6 AC073415.2 RSL24D1P5 HNRNPFP1 AC007618.3 KRT8P33 TNRC18P3 CYP26C1 RP11-91K8.2 FNTAP1 CXCL11 BECN2 KRT8P44 RP11-1070A24.1 RPL39P28 RIBC2 RP11-288C17.3 ZNF836 CTD-3162L10.5 GLIPR2 WTAPP1 CXCL9 FCGR3A
CYTIP RP11-815J4.5 HNRNPA1P61 AC018880.2 ILK CH17-13I23.1 RP11-231P20.5 FNTAP2 STAT5B RPL21P24 RP11-237P21.1 AC009274.6 IL21R RP11-1029F8.1 PIN4P1 RP11-368M16.9 ATP6V0E1P2 RP11-764I5.1 CTD-2138O14.1 RP1-153P14.3 NKG7 TMIE BIRC2 CCL11 RP11-347H15.2
DRC2 ABRA RP11-629B11.4 RBL1 KB-1073A2.1 STAC RP11-89K11.1 ARID5A RP11-497H16.8 COLGALT1 NTF3 PROK1 PRIM1 RAB33A FCGR1A RP11-332G1.1 TNC IL26 TICAM2 RP11-941H19.2 TSPOAP1 SUB1P3 P2RX6P SNRPCP2 RP11-560A7.1
RP11-32B5.2 GXYLT1 LAPTM4BP1 NCF1B C1QTNF1 CBX6 CTC-535M15.1 SMCO4 IDO1 NDNF CCNG1P1 ZBTB32 HNRNPA1P30 RP11-712C19.1 TRIM3 YBX1P8 RP11-21M7.2 ARF4 AC112497.1 E2F8 RP11-481A20.10 SULF1 ZNF484 CTD-2562G15.2 KRT8P10
VTI1BP2 SLC25A1P5 TTC4P1 RASL12 CD274 MIPEPP1 HAVCR2 SLC4A10 CTD-2561J22.1 RNF216 CCDC89 RPL9P30 ANXA5 POGLUT3 VKORC1 AC079807.3 POLD3 RPP40 DNAAF11 CCNE2 TMEM169 RP11-347C18.4 EBF4 RP3-437C15.1 CISH
LGALS17A RFTN1 H3-4 ITM2BP1 ENO4 TGOLN2 AC109631.1 ENPP7P8 KRT8P30 RP11-320P11.1 AMY1B ADAM19 PAICSP5 RP13-977J11.5 RP11-219I21.1 RNF213 DOCK5 CRYZL1 MEMO1P1 ACTB ZKSCAN2 CNTNAP1 CH507-152C13.3 GPR132 MSRB3
DOK1 CCL26 E2F3P1 ERI1 FMNL1 DUSP18 SULT6B1 RP11-1109M24.7 RPL23AP48 DONSON CTD-2124B8.2 ASS1P4 GPR65 COL4A3 TNFRSF4 ICE2P2 RP11-101O6.2 IL1R1 DDX47 PRAMEF1 DNAJA1 SECTM1 FAP NANP MAP1B
DDX6P1 CSTP2 TIMM17BP1 TEX29 CD80 CTC-235G5.2 ADGRE1 CD86 CHRNB3 BCL3 NDUFA5P2 SMIM18 CHN1 SYTL4 TMOD1 PSMD12P1 RAB40AL JHY RP11-332E4.1 RP11-365F18.6 CASP2 RP11-234P3.4 RPS10P2 ZNF736P3Y KLRC1
DCAF13P2 MAPRE1P1 CHRD XX-CR54.1 RP11-571E6.4 FOXR1 RP11-460I13.6 TGFB1I1 RGN CFAP206 DLC1 SLC10A1 AC007386.3 RP3-407E4.3 NXNL1 PPP1R8P1 HOXA11 DIPK1A RPL12P29 BAG2 SH2B3 DNAJC12 FCF1P7 C1QC RP11-132G19.3

Transcription factor: BATF3 (basic leucine zipper ATF-like transcription factor 3)
